Organism: Homo sapiens
Source: Harmonizome dataset GO Biological Process Annotations 2025
Set type: biological process
Association: gene-biological process associations from curated gene annotations
Measurement: association by literature curation

Genes (41):
ALDOB, ALDOC, AMY2A, CTBS, DERA, EGFL7, ENO1, ENO2, ENO3, ENO4, ENOSF1, GAPDH, GAPDHS, GBA3, GNPDA1, HKDC1, HOOK2, HOOK3, LDHA, LOC112694756, MAN2C1, MANBA, MAP4K2, NAGA, NEU2,
NEU3, NEU4, PFKFB1, PFKFB2, PFKL, PFKM, PGAM2, PGAM4, PGK1, PGK2, PGM1, PKLR, PKM, TAC4, TPI1, UCP2

Gene list: carbohydrate catabolic process
The chemical reactions and pathways resulting in the breakdown of carbohydrates, any of a group of organic compounds based of the general formula Cx(H2O)y. (Gene Ontology, GO_0016052)
Link: http://amigo.geneontology.org/amigo/term/GO:0016052
